Organism: Xenopus laevis
Source: Gene Ontology annotations
Aspect: molecular function
Evidence codes: IEA electronic annotation; ISS sequence or structural similarity

Genes annotated directly (4):
- ahcy.S: enables, IEA; ISS
- ahcy.L: enables, IEA; ISS
- ahcyl2.L (adenosylhomocysteinase-like 2 L homeolog): enables, IEA
- ahcyl2.S (adenosylhomocysteinase-like 2 S homeolog): enables, IEA

GO term: adenosylhomocysteinase activity
Catalysis of the reaction: S-adenosyl-L-homocysteine + H2O = adenosine + L-homocysteine.
Identifier: GO:0004013
Parent terms: is a hydrolase activity, acting on carbon-sulfur bonds
